Organism: Homo sapiens
Source: ChEA3 tissue library, retina
Content: genes co-expressed with the factor in samples of this tissue

Co-expressed genes (300):
RP11-100G15.10, SNAI2, RP11-501M7.1, CCDC68, TEK, TRPA1, VN1R8P, RIPOR3, DNAH5, RP11-861L17.2, ANPEP, TNFRSF11B, FOXF1, COL6A3, BDKRB1, S1PR2, TCF21, IL31RA, BDKRB2, CASS4, TRPC6, TBXAS1, ANO4, PTGER2, PDE5A,
PTGS1, CTD-2210A23.1, DPP4, ACTG2, PCOLCE, RP4-682E18.1, RP1-140K8.3, SLFN12, PDGFRA, HBD, GALNT5, AC016753.1, KLHL38, CCN4, TNC, MRGPRF, EMILIN1, GPR20, TRHDE, TMEM119, PAMR1, RAC2, CD248, TEX29, SHISA3,
RP11-404P21.9, LPAR1, CHRM2, COL6A2, TRBV11-3, SOCS1, FOXL1, FGL2, LPAR3, BTN3A3, RFX8, PCDH18, MASP1, TNFSF4, SRPX2, DPRXP5, IL1R1, CPED1, TWSG1, ZCCHC13, LTBP1, HOXB3, HGF, ALDH1L2, KRTAP1-5,
PRRX2, LY96, ZNF469, RP11-807C20.2, TBX3, RUNX1, ADAMTS2, ANGPT1, UBE2V1P1, ABCC4, AC093162.3, GRK5, ZNF839P1, RANP9, GLT8D2, ADAMTS1, RAB7B, LACC1, CTHRC1, RP11-357J22.1, DDI1, HOXB5, COL1A2, ST3GAL1, TNFRSF19,
RP11-638I2.10, ACVRL1, VN1R96P, GNB4, HOXB4, COL6A1, RP11-510M2.8, CXCL10, INMT-MINDY4, CLEC11A, COL12A1, KDELR3, WNT2, HOXA5, RP13-461N9.2, TRIM55, CTB-147N14.4, FZD7, OR5B19P, RP11-122G18.9, ECM1, AK5, TRGV7, CAVIN3, ATP6V0A4,
DNAJC22, CT62, ADAM33, SLC67A1-AS, HIC1, ENG, UBE2D3P3, RP11-98E6.1, POTEB2, RP11-347C12.3, RASGRP4, MTND4P14, AC133965.1, ZFPM2, C10orf55, AC007327.6, MTATP6P24, IL16, RP11-368J21.3, DIRC1, RP11-567M21.3, HSD3B2, MTND6P18, USP9YP3, DBIL5P2,
FDPSP4, LCE3E, PLAT, MRPL57P3, RP11-744K17.8, CR2, TMEM106A, LDB2, TRPV2, CCL26, LCE2C, AKR1C7P, AOX3P, HNRNPH1P1, TWIST2, RPL7L1P3, DSE, MTND4P18, PRB1, AC114783.1, RP11-417J1.3, IL40, GOLGA8DP, STARD13, RP11-609L3.2,
CCR3, HTR5BP, MTND1P31, CASP4, OR51E1, MTND4P29, IL20, MTND5P15, OR8B4, IL7R, CLEC4M, MTCO1P23, CFAP53P1, CYP4A27P, RP1-53C18.3, RP11-375A20.1, TAF7L, TDO2, RP11-686D22.7, HOXA7, RP11-136F16.2, RP11-846F4.14, RSU1P3, OR2T1, RP3-405J10.2,
DSEL, RP11-575G13.3, MAP1LC3BP1, HNRNPA3P16, AC114814.2, TVP23CP1, TRAV27, OR6C69P, IRF5P1, MTCYBP20, RP11-626I20.1, AC103563.2, BSND, RP11-512G4.1, PPARG, RP11-1396O13.14, DEFB127, RP11-89B16.2, PLCZ1, OR1D5, FANCD2OS, CCRL2, MTCYBP1, HRH1, SHCBP1L,
JCHAINP1, LYZL2, TSPY12P, SNRPGP5, MTND6P9, MTND5P41, GOLGA8UP, GLRX, RP11-529A4.10, CXorf65, OR8G2P, SUB1P2, RP11-572H4.1, MTND4P9, SNRPD2P2, CAVIN2, OR10J4, MTATP6P18, TUBB4BP4, SLC22A24, NABP1, ENSAP3, C10orf143, RP11-515C16.7, ASS1P4,
RP11-148O7.2, CDC42EP5, RP11-355I22.8, RUFY4, HNRNPA3P15, RP11-322E11.6, MTCO3P41, NLRP5, AC008834.2, AC090955.5, RP11-686D22.3, RP11-417D4.1, RPS3AP50, RP11-265B8.5, RP11-1137G4.4, OR51N1P, TBX5, RP11-404E12.1, MTCO1P35, RP11-403I13.9, KCTD9P3, GSTA3, OR9I1, CXCR2, AC003045.1,
NLRP13, CTD-2218K11.3, KCNK18, RP11-321E2.6, OR5K4, ZSCAN5C, OR9S24P, KRTAP25-1, OR4D10, MTND4P19, OR4M1, OR8U3, TPM3P2, SERPINA12, MTCO1P6, IGKV3OR22-2, RAB13, OR6U2P, RPL23P4, CPN1, RP11-118E9.1, ARID5B, TENT5C, RP11-728L1.1, AGKP1

Transcription factor: DUXA (double homeobox A)
